ribonucleoprotein complex biogenesis
Dictyostelium discoideum, Gene Ontology annotations

A cellular process that results in the biosynthesis of constituent macromolecules, assembly, and arrangement of constituent parts of a complex containing RNA and proteins. Includes the biosynthesis of the constituent RNA and protein molecules, and those macromolecular modifications that are involved in synthesis or assembly of the ribonucleoprotein complex.

Identifier: GO:0022613
Synonyms: ribonucleoprotein complex biogenesis and assembly; RNA-protein complex biogenesis
Parent terms: is a cellular component biogenesis
Child terms with annotated genes: protein-RNA complex assembly (84); ribosome biogenesis (211); ribosomal large subunit biogenesis (60); ribosomal small subunit biogenesis (74)
Aspect: biological process
Evidence codes: IEA electronic annotation

Genes annotated directly (1):
- DDB_G0276085 (hypothetical protein): involved in, IEA

Further genes annotated to more specific terms (269):
pop1 rexo4 rrs1 bms1l DDB_G0286199 DDB_G0267872 DDB_G0279835 ddx18 DDB_G0273547 eIF5 rpl14 rlp24 DDB_G0284021 DDB_G0269502 eif3d sbds pop4 DDB_G0274505 DDB_G0291740 DDB_G0268212 nhp2l1 DDB_G0280251 xab2 eIF3s6 DDB_G0286365
lsm4 DDB_G0290029 DDB_G0269312 rps13 prpf39 dhx37 DDB_G0267670 DDB_G0279039 rpl37 exosc10 rpl7a DDB_G0279205 DDB_G0276783 wdr18 eIF3s12 utp5 drpp40 nat10 DDB_G0277479 nola2 nip7 DDB_G0268990 DDB_G0294292 DDB_G0282549 DDB_G0275433
utp23 bxdc5 nog1 DDB_G0276815 helA DDB_G0279821 sky1 DDB_G0279755 DDB_G0269676 hbx5-1 rvb2 lsm6 nola4 mdn1 ddx31 rexo1 eIF2s2 fcf1 DDB_G0283949 DDB_G0272953 DDB_G0272176 eIF3s6ip fbl DDB_G0270202 rps7
hbx5-2 mak16l ddx47 mrd1 prpf6 DDB_G0285489 DDB_G0271100 DDB_G0282961 DDB_G0289415 rps27 rpl5 eriA ddx20 DDB_G0289547 fsjB DDB_G0292692 DDB_G0278493 eIF3s1 utp15 DDB_G0267822 DDB_G0275919 cirh1a eftud1 rps21 DDB_G0287005
rcl1 DDB_G0290181 DDB_G0280463 DDB_G0286941 DDB_G0268126 grwd1 DDB_G0271724 rps5 crop rps9 rps28 nol6 dimt1l nol10 rplP0 xpo1 wdr12 DDB_G0292146 DDB_G0290425 wdr75 nol5a u2af2 fsjC utp11 DDB_G0272686
capB DDB_G0284343 rpl35a wdr46 nvl eIF3s8 eIF6 ascc3l DDB_G0267572 cwc2 DDB_G0295715 ddx10 DDB_G0277775 DDB_G0276449 rio2 rps16 nol1 DDB_G0272777 prp18 rpl35 DDB_G0286641 DDB_G0292468 utp13 DDB_G0280805 prpf4B
DDB_G0290555 ddx52 mrt4 DDB_G0284539 DDB_G0279809 rps12 rps14 DDB_G0283013 ppan eIF3s5 rvb1 DDB_G0278435 imp3 DDB_G0288135 DDB_G0278819 DDB_G0288609 nol9 nola3 DDB_G0293938 DDB_G0276255 rps19 snrpD3 DDB_G0275403 DDB_G0291310 imp4
sf3a2 pwp2 DDB_G0285875 snrpE DDB_G0269300 DDB_G0272090 DDB_G0278751 gemin5 isy1 pno1 utp18 ranA bxdc2 gtpbp5 esf2 sdad1 wdr3 pwp1 DDB_G0289545 nmd3 bysl eIF3s10 DDB_G0269304 ddx27 snrpD1
ranB gemin2 DDB_G0274405 DDB_G0282901 DDB_G0277279 ccdc94 bxdc1 utp20 ddx49 eIF3s9 DDB_G0281621 eIF3s3 DDB_G0269830 DDB_G0276895 ddx55 DDB_G0287639 wdr36 utp6 eIF3s4 DDB_G0279321 sas10 DDB_G0290553 utp14 DDB_G0277359 DDB_G0290031
DDB_G0285955 mpp10 DDB_G0285377 DDB_G0284383 prpf31 DDB_G0272178 DDB_G0270496 eIF3s2 drpp30 DDB_G0281839 snrpD2 eif2G snrpC DDB_G0284817 DDB_G0293614 usp39 nop14 DDB_G0282497 rpsA ltv1 DDB_G0276413 rpl7 prpf8 ddx56 sf3b1
DDB_G0276213 rps6 DDB_G0275633 DDB_G0276121 mrps4 DDB_G0278331 emg1 DDB_G0293412 DDB_G0285543 DDB_G0288255 nola1 strap DDB_G0273417 DDB_G0271796 rio1 DDB_G0293562 DDB_G0281097 DDB_G0269722 DDB_G0289235
